Organism: Homo sapiens
Source: miEAA, TransmiR Transcription factors precursor

microRNAs (5):
hsa-mir-188, hsa-mir-3688-2, hsa-mir-4485, hsa-mir-532, hsa-mir-663a

microRNA set: VEZF1
